Organism: Bos taurus
Source: Gene Ontology annotations
Aspect: biological process
Evidence codes: IBA biological aspect of ancestor; IEA electronic annotation; ISS sequence or structural similarity

Genes annotated directly (5):
- SUPT4H1 (SPT4 homolog, DSIF elongation factor subunit): involved in, IBA; IEA
- PAF1 (PAF1 homolog, Paf1/RNA polymerase II complex component): involved in, IEA; ISS
- SUPT5H (SPT5 homolog, DSIF elongation factor subunit): involved in, IBA; IEA
- CTR9 (CTR9 homolog, Paf1/RNA polymerase II complex component): involved in, IBA; IEA
- SKIC8 (SKI8 subunit of superkiller complex): involved in, ISS

Genes annotated directly: involved in, IEA (28):
- CDC73 (cell division cycle 73)
- E1BJ20
- EAF2 (ELL associated factor 2)
- ELL
- ELL2
- ELL3
- ELOA (elongin A)
- ELOB (elongin B)
- ENY2 (ENY2 transcription and export complex 2 subunit)
- G3MXN8
- G3X796
- GTF2F1 (general transcription factor IIF subunit 1)
- GTF2F2 (general transcription factor IIF subunit 2)
- LEO1 (LEO1 homolog, Paf1/RNA polymerase II complex component)
- LOC132343864 (elongin-B-like)
- LOC511494 (uncharacterized LOC511494)
- POLR2B (RNA polymerase II subunit B)
- POLR2C (RNA polymerase II subunit C)
- POLR2E (RNA polymerase II, I and III subunit E)
- POLR2G (RNA polymerase II subunit G)
- POLR2H (RNA polymerase II, I and III subunit H)
- POLR2I (RNA polymerase II subunit I)
- POLR2K (RNA polymerase II, I and III subunit K)
- POLR2L (RNA polymerase II, I and III subunit L)
- POLR2M (RNA polymerase II subunit M)
- RAD54L2 (RAD54 like 2)
- SETD2 (SET domain containing 2, histone lysine methyltransferase)
- SUPT6H

Genes annotated directly: involved in, IEA; IBA (5):
CDK9, EAF1, TCEA1, TCEA2, TCEA3

Genes annotated directly: involved in, IBA (4):
- TCEANC2
- PCID2 (PCI domain containing 2)
- ELOF1 (elongation factor 1)
- LOC112445119

Further genes annotated to more specific terms (9):
ASF1A, ASF1B, BRD2, BRD3, EPOP, GLYR1, SSRP1, SUPT16H, USP15

GO term: transcription elongation by RNA polymerase II
The extension of an RNA molecule after transcription pausing and promoter clearance at an RNA polymerase II promoter by the addition of ribonucleotides catalyzed by RNA polymerase II.
Identifier: GO:0006368
Synonyms: RNA elongation from Pol II promoter; transcription elongation by RNA polymerase II promoter; transcription elongation from RNA polymerase II promoter
Parent terms: is a DNA-templated transcription elongation; part of transcription by RNA polymerase II
Child terms with annotated genes: maintenance of transcriptional fidelity during transcription elongation by RNA polymerase II (1); transcription elongation-coupled chromatin remodeling (12)
